ANLOTINIB
Homo sapiens, DGIdb

Targets (7):
- SRC (SRC proto-oncogene, non-receptor tyrosine kinase): TTD
- FGFR3 (fibroblast growth factor receptor 3): JAX-CKB
- KDR (kinase insert domain receptor): inhibitor; ChEMBL
- KIT (KIT proto-oncogene, receptor tyrosine kinase): inhibitor; ChEMBL
- FLT4 (fms related receptor tyrosine kinase 4): inhibitor; ChEMBL
- PDGFRB (platelet derived growth factor receptor beta): inhibitor; ChEMBL
- CD274 (CD274 molecule): JAX-CKB
